Organism: Homo sapiens
Source: Rat Genome Database disease ontology annotations
Evidence codes: ISO sequence orthology

Genes annotated directly (1):
- VEGFA (vascular endothelial growth factor A): ISO PMID:22716278

Further genes annotated to more specific terms (23):
CCR2 OSCAR VTN IL10 PPARG TNFSF11 AGTR1 TNFRSF11B ACE2 ALPL IL1B MMP9 CXCL1 MMP2 IL6 TNFRSF11A PARP1 TNF MAS1 ACP5 CTSK AGTR2 ITGAV

Disease: Periodontal Atrophy
Degradation or wasting of the PERIODONTIUM tissues that may involve the gum (GINGIVA), the alveolar bone (ALVEOLAR PROCESS), the DENTAL CEMENTUM, or the PERIODONTAL LIGAMENT.
Identifier: DOID:9005858
Synonyms: Atrophy of Periodontium; Gingivo-Osseous Atrophies; Gingivo Osseous Atrophy; Periodontal Atrophies; Periodontium Atrophies; Periodontium Atrophy
Parent terms: is a periodontal disease
Child terms with annotated genes: Alveolar Bone Loss (23)
